Transcription factor: lin-54 (CRC domain-containing protein;Protein lin-54)
Species: Caenorhabditis elegans
Database: UniBind robust binding sites
Method: ChIP-seq peaks with a well-placed motif match, within 500 bases of a transcription start site

Genes with a site, most supported first (1241):
imb-3, pif-1, rec-1, Y34D9A.3, trpp-10, Y71G12A.4, gap-3, sop-3, pop-1, W10C8.14, let-391, ppfr-2, K02F2.11, F02E9.1, sec-12, lem-3, eif-3.C, sri-5, ego-2, Y53H1C.3, phm-2, R09B3.6, tba-2, vps-28, W09C5.1,
Y14H12B.1, Y14H12B.2, eas-1, tbck-1, fbxb-88, F09E5.9, ndx-6, phb-2, efr-3, cyn-10, sod-1, szy-20, C18E9.5, chmp-7, T24B8.12, wee-1.3, 21ur-12807, ufd-3, mdt-22, clpp-1, C07E3.9, dph-2, C09G5.7, npp-19, let-858,
F40F8.11, tag-281, rpb-11, smg-8, C13B4.1, eif-3.B, Y53F4B.9, Y53F4B.11, unc-45, smr-1, orc-3, Y48G9A.7, W04B5.3, W04B5.5, 21ur-12499, swsn-3, wht-3, rpb-8, set-2, C45G9.2, C45G9.11, W03A5.2, Y32H12A.8, cmtr-2, ZK418.5,
pfd-5, plk-1, C14B9.15, prp-8, rha-2, pdhk-2, prx-19, F44E2.9, cls-3, F58A4.2, Y48A6B.3, fipr-17, gly-9, elb-1, Y41C4A.11, mrt-2, pph-4.2, F56A8.3, Y55F3BR.6, Y55F3BR.1, lep-2, hrpu-2, M70.5, Y69A2AR.28, 21ur-13177,
Y54G2A.12, 21ur-15059, sars-2, W03B1.9, fan-1, snrp-3, mppb-1, F56D5.4, idh-1, ZK829.7, wdr-46, nspg-9, dld-1, LLC1.120, linc-60, fcd-2, F53E10.6, penr-1, zhit-1, lrpr-1, cwf-19L1, hcp-1, mys-1, spas-1, sluh-7,
sec-61.G, isy-1, pptr-2, C13G3.6, C13G3.8, F28C1.1, F28C1.12, T07F10.3, cav-2, micu-3, cyn-1, cyn-3, lsm-5, slr-2, Y39B6A.43, Y73B3A.4, vps-20, eif-4A3, vps-4, Y71F9B.6, dnj-28, nol-58, zip-4, cdk-2, mrpl-47,
ima-2, mec-6, F13G3.10, T25G3.3, capg-1, rsl-24D1, dao-5, pash-1, abhd-11.2, nsph-1.2, E03H4.8, E03H4.9, trm-61A, smu-1, cyn-15, nyn-2, C03H5.3, taf-6.1, F56D12.11, Y51H7BM.2, F43C11.6, F43C11.14, F13H8.2, dbt-1, col-38,
rpl-5, F54C9.15, F54C9.16, F54C9.17, spig-16, Y67D2.5, gcn-1, Y71H2AM.3, mrpl-58, B0336.14, B0336.15, B0336.16, him-10, polq-1, mdh-2, F20H11.4, kbp-1, cra-1, npp-15, C29E4.13, C29E4.12, F10E9.11, mrpl-44, mccc-2, rnr-1,
pir-2, umps-1, enu-3.1, smrd-1, Y66D12A.10, npp-16, ndab-1, Y55F3BL.6, Y104H12D.2, npp-8, Y69A2AR.1, slmp-1, H35B03.2, gtbp-1, K08F4.3, K08F4.14, marb-1, F35G2.3, Y73F8A.26, 21ur-252, gly-7, ttc-37, syf-3, srr-10, clic-1,
sel-9, try-5, K07B1.7, atl-1, hcp-2, act-2, T04C12.18, T04C12.23, T04C12.24, T04C12.28, haf-3, F57A10.2, mtm-10, tol-1, Y65B4BL.7, acs-13, Y65B4BL.6, snr-7, Y71F9AL.12, lpd-3, Y47G6A.3, mrrf-1, C10H11.11, dyf-1, tyms-1,
spd-5, npp-7, unc-40, ulp-5, C01H6.10, pfd-6, ncbp-2, F55D12.1, rskn-2, syp-3, F39H2.3, lin-53, nra-2, hsr-9, rps-19, rbm-12, Y106G6D.5, F49D11.t1, F49D11.t2, F49D11.12, F49D11.13, T27F6.6, mter-4, snr-2, W08E3.4,
C37A5.7, C37A5.12, apg-1, tcab-1, dnj-12, mtx-1, frm-1, 2L52.2, eri-3, ssup-72, lin-5, emb-27, rrf-3, gei-14, slc-25A32, hel-1, taap-1, B0457.14, B0457.17, T21B10.4, set-17, wdfy-2, csa-1, R05H5.3, rpb-6,
sdhd-1, ilkp-1, C47G2.3, VW02B12L.2, npp-5, mir-2207, lips-15, F18A11.12, Y48C3A.20, Y48C3A.25, men-1, rpl-37.1, F23H11.2, ztf-18, cic-1, linc-143, unc-93, metl-6, nit-1, C03C10.7, fbxl-2, F26A1.1, nonu-1, F56D2.2, F01F1.3,
F01F1.11, hmg-1.2, mel-32, K04G7.1, syf-2, let-754, C29E4.15, R05D3.3, usp-46, F40F12.9, spop-1, Y66D12A.7, snr-6, Y37D8A.4, snpc-1.2, Y39E4B.5, mlh-1, pqbp-1.1, Y55F3AR.2, cct-8, Y55F3AR.4, C09E9.1, nprt-1, Y54G2A.58, dib-1,
cdc-73, M01H9.3, M01H9.6, W03F8.4, 21ur-9498, 21ur-7586, 21ur-9750, 21ur-13373, Y73B6BL.29, nol-10, cec-5, czw-1, ndua-5, mtr-4, mir-4934, col-2, ndc-80, 21ur-14295, 21ur-9078, T25B9.8, skih-2, adk-1, R07H5.12, R07H5.13, F12F6.8,
lex-1, sre-18, 21ur-12482, 21ur-7825, Y37A1B.332, Y37A1B.337, 21ur-4044, 21ur-8615, 21ur-6862, 21ur-3464, 21ur-10432, set-26, tsr-2, 21ur-1133, rom-4, 21ur-6245, gln-5, sqv-6, W02H5.11, W02H5.19, mtm-9, chk-1, Y45G5AM.7, pid-5, C12D8.25,
sqv-4, C55A6.12, srd-4, usip-1, F58G11.9, F08H9.2, hsp-90, C47E8.4, F28F8.9, C18D4.6, Y39B6A.13, Y39B6A.74, F53F8.5, F53F8.6, T26C11.4, F54G2.1, C09B7.8, klp-13, eor-2, atf-4, T04C10.11, cars-2, inx-22, Y47G6A.25, T20F5.7,
F21F3.7, rbg-2, T22C1.12, sod-2, spd-2, F32H2.10, clec-87, rsa-1, Y52B11A.19, K11D2.4, Y18D10A.29, hpo-2, W04A8.1, ZK849.1, gldr-2, fbxc-14, W09B6.4, C16C4.18, btb-4, H20J04.6, daz-1, mrps-16, T28D9.1, T28D9.11, T28D9.13,
rpa-1, skr-17, cpf-1, rpl-26, old-1, B0491.t1, B0491.t2, B0491.11, F43G6.3, F43G6.16, hpr-17, F32A11.1, Y54G11A.18, imb-2, Y53F4B.45, fbxa-27, elmd-1, gsr-1, madf-8, 21ur-15030, cah-1, toc-1, daf-41, mog-3, lgg-3,
rgs-5, cpg-2, spot-1, B0361.11, cyk-7, rfp-1, R05D3.8, F44E2.4, R10E11.10, R10E11.12, tmie-1, Y66D12A.30, mrg-1, spcs-2, ciao-2B, znf-782, F52C12.6, Y38F2AL.11, Y38F2AR.3, srz-81, Y37E11B.6, Y4C6B.1, Y4C6B.99, F41H10.4, hda-6,
21ur-11261, Y73B6BL.280, cyn-12, C49H3.12, cav-1, rad-51, swsn-4, kin-4, F22B3.15, dsb-1, dpy-26, 21ur-2137, 21ur-8107, 21ur-13511, 21ur-10500, 21ur-27, 21ur-3203, 21ur-6372, 21ur-5167, 21ur-4895, 21ur-11747, 21ur-6953, Y57G11C.1141, Y57G11C.1145, eef-1B.2,
21ur-4052, 21ur-2596, D1065.8, ZC404.2, spig-1, tofu-2, E02C12.16, plrg-1, pafo-1, F38B7.3, F38B7.17, mir-61, mir-250, F55A11.4, 21ur-15491, srh-170, Y17D7C.3, F19B2.12, F38G1.4, unc-84, anr-17, haf-4, Y65B4A.2, Y44E3A.1, Y47G6A.13,
lin-44, T03A1.5, rnf-1, ints-1, ncbp-1, rbx-2, K06A5.2, T10E9.14, D2092.4, D2092.12, T23B3.1, cerk-1, unc-101, F22G12.4, W09G3.6, bbs-1, 21ur-15055, F39B2.13, metl-17, pole-1, enee-1, rog-1, F54D12.18, K08A2.14, R11F4.1,
twk-2, citk-2, fzy-1, F12A10.8, tiar-1, lelo-4, R12C12.8, rsp-5, snr-3, C08B11.11, C08B11.13, pch-2, cct-2, M106.8, F44E5.6, F44E5.7, F44E5.8, F44E5.9, F44E5.10, W03C9.1, Y17G7B.8, gsy-1, Y54G9A.5, Y39G8B.1, rbm-28,
Y82E9BR.t1, Y67D2.10, H19M22.7, ptp-1, rei-1, C27F2.9, C27F2.12, alh-9, cct-6, nop-1, isw-1, sdz-1, vps-33.1, eif-2Balpha, ubc-7, K03H1.7, crh-1, Y41C4A.30, sup-1, taf-12, pqn-80, kvs-5, dcap-1, Y69A2AR.8, Y94H6A.3,
nhr-78, perm-5, C55C3.73, 21ur-3678, 21ur-11064, 21ur-11982, exos-2, gtnt-2, 21ur-10331, sms-1, gdh-1, T12G3.2, T12G3.10, F53B2.10, ZK795.2, ZK795.3, T23B5.4, uaf-2, clec-196, ttb-1, trm-2A, cyp-33C2, T27C4.7, pqn-51, K11D12.14,
ZK40.4, ZK40.5, ZK1055.4, Y57E12AL.1, Y57E12AL.6, npp-22, srh-16, srpa-68, tomm-20, W06A7.12, F13A7.14, syp-1, Y32B12B.2, phf-14, E01B7.2, 21ur-11580, ZC53.9, mtpn-1, tag-52, Y65B4BL.3, cdk-14, Y73E7A.3, egl-30, pcyt-2.1, Y37E3.19,
mcm-4, Y39G10AR.32, Y71F9B.21, lpd-6, dscc-1, Y47G6A.14, ric-19, pmlr-1, 21ur-14920, D1007.3, M04F3.5, hcp-6, let-630, csn-2, B0025.7, T08B2.4, hrpk-1, pqn-20, C37A2.9, F13G3.6, F13G3.7, F13G3.15, nas-36, eef-2, clsp-1,
nhr-49, nhr-245, F32B4.t1, T02G6.t1, T02G6.12, C15C6.t1, C15C6.5, oac-36, pri-2, W02D9.2, W09C5.3, W08F4.1, W08F4.11, vig-1, 21ur-13751, Y51H7C.3, ipla-1, C34F11.13, him-14, F10E7.11, stc-1, F37B12.3, T26C5.3, wbp-11, eif-2A,
F54D5.20, F54D5.21, F54D5.2, Y38E10A.24, Y38E10A.t1, Y38E10A.31, cox-10, Y38E10A.30, Y38E10A.33, Y46G5A.6, ndua-7, cup-14, ndub-8, eat-2, mes-2, exl-1, arp-1, Y50D7A.18, nemp-1, T19C3.6, pals-16, snf-6, mtg-1, sms-3, Y39A3B.7,
Y48G9A.11, pbo-1, Y71H2AL.2, Y71H2AL.4, Y71H2AM.6, F56F11.7, ral-1, rpl-3, tif-1A, C36E8.11, tftc-5, mcm-5, wdr-60, C27F2.10, vtip-1, txbp-3, Y54H5A.5, ddx-23, esyt-2, T23G5.3, hcp-3, 21ur-9360, R10E11.5, mcm-6, R10E11.9,
ZK757.7, tba-7, T28D6.10, T28D6.13, T28D6.15, Y47D3B.14, brp-1, Y79H2A.4, 21ur-14349, arrd-16, Y37D8A.2, Y37D8A.25, cox-5A, dbd-14, dph-7, T12D8.11, K08E3.2, mrpl-55, ced-2, pbs-1, K08D12.3, ptpn-22, F52C12.2, tdpo-1, shq-1,
mksr-2, vha-11, mdf-2, nduv-3, elks-1, dnj-15, ama-1, zen-4, M03D4.78, 21ur-12996, ruvb-2, arp-11, nucl-1, K07H8.14, D2096.5, hyl-1, mans-4, mbf-1, nse-4, C48D1.12, aptf-2, nyn-1, prdh-1, 21ur-4615, 21ur-8158,
lst-4, 21ur-12872, F02H6.4, 21ur-1072, 21ur-7918, 21ur-5594, 21ur-6589, 21ur-10946, 21ur-400, 21ur-5017, 21ur-6432, Y41E3.20, 21ur-4143, 21ur-2792, 21ur-2025, 21ur-7521, 21ur-12423, 21ur-9333, 21ur-8055, 21ur-12061, 21ur-5544, 21ur-8599, 21ur-12884, 21ur-2000, 21ur-9468,
21ur-5718, 21ur-8977, Y65A5A.2, Y116A8A.6, 21ur-7348, 21ur-11178, eelo-2, ZK550.6, 21ur-3861, 21ur-8653, cul-3, sti-1, Y50D4C.2, rga-4, nhr-184, C29G2.6, coh-4, algn-5, Y97E10AL.1, hum-2, cash-1, K10D6.4, K10D6.22, gcy-33, bmk-1,
F43D2.9, C47E8.15, glb-14, Y43F8C.13, clec-262, Y113G7C.2, K02E2.11, elp-1, gcp-2.1, 21ur-14064, H30A04.8, F23A7.3, C30E1.9, Y74C9A.6, marc-4, lpr-1, Y18H1A.8, C54G6.2, gsa-1, Y20F4.4, ttc-5, rpb-10, slc-17.6, nsun-4, eif-3.I,
Y71F9B.9, Y71F9B.24, mir-4931, K09H9.5, Y54E10A.11, edc-4, W05F2.3, W05F2.6, Y47G6A.34, C32E8.9, hcp-4, F28H1.4, unc-73, 21ur-15385, melo-2, ndx-7, eif-3.H, C41D11.3, rpl-41.1, pdxk-1, C01G8.1, cpb-3, C06A5.2, K04F10.1, san-1,
C30F12.2, ego-1, 21ur-14981, prom-1, F16A11.1, usp-48, F26E4.4, lst-1, Y37F4.6, mag-1, F14B6.8, pars-2, fkb-8, ndx-8, soem-1, ints-4, maea-1, W09G3.8, mir-2218.1, fbxa-93, W04A8.6, Y71A12C.2, F48A11.4, prp-21, gldi-1,
W08F4.21, T23F4.2, F54D12.15, F54D12.19, F54D12.21, F54D12.13, F54D12.16, math-1, Y59C2A.2, F54A3.2, nep-18, usp-39, F33H12.1, F22E5.21, Y110A2AL.20, chil-24, Y49F6B.9, rpn-5, scc-1, F26G1.1, dnj-9, ify-1, rpl-22, blos-4, cnep-1,
F45E12.5, 21ur-12243, T05A6.9, T05A6.10, usp28, ran-3, C26D10.3, F46C5.6, T14D7.4, ddx-19, T07D4.5, T24B8.3, T24B8.10, Y53C12A.3, rsp-7, snu-13, M28.13, R06F6.13, tba-4, acbp-6, Y17G7B.18, Y57A10A.3, aqp-12, Y48C3A.18, K09E4.4,
nuaf-5, kbp-3, F26H11.4, W01D2.3, W01D2.7, W01D2.9, nhr-80, gei-4, magu-1, ppm-1.G, dagl-2, fbxa-61, fbxa-31, Y82E9BR.10, elc-1, tmem-120, Y67D2.2, eelo-1, pvf-1, Y39A3CL.7, ddp-1, pqn-41, B0524.6, M01E10.t1, ppk-2,
fbxa-38, fbxa-48, fbxa-1, Y54F10BM.20, Y71H2B.4, pipp-4P, F56F11.2, R10F2.6, daf-2, Y53G8AR.10, C34C12.8, C34C12.9, tir-1, snpc-3.4, R10E4.11, snfc-5, R07E5.17, nspd-9, eri-9, C26E6.12, hira-1, skpt-1, C05H8.3, C05H8.4, R12B2.9,
stt-3, gen-1, T12A2.20, T26A5.10, F23F12.3, brd-1, K04C2.2, egg-2, K06H7.2, C14B9.11, mob-4, gpr-1, polk-1, dnj-10, ZK637.6, 21ur-13808, ZK643.2, ZK643.5, rpn-6.2, mut-7, lin-52, Y39A1A.16, pde-12, W09D6.1, Y48A6C.1,
teg-1, mcm-10, Y66D12A.16, Y41C4A.27, mir-1832.1, aakg-1, unc-71, Y37D8A.29, exo-1, toca-2, 21ur-12364, grl-26, K02D7.t1, K02D7.8, garr-1, mrpl-2, egrh-2, immp-2, C44B12.6, W09G12.7, F38A1.8, set-23, Y41D4B.11, ulp-3, eri-5,
Y38F2AR.19, vamp-7, mca-3, Y67D8C.15, map-1, Y37E11AL.3, taf-6.2, F56D6.18, Y46C8AM.1, tsen-34, Y17G9B.8, pygo-1, nbet-1, Y59E9AL.36, Y4C6A.3, 21ur-321, C49A9.10, 21ur-15446, nssp-40, 21ur-5541, 21ur-11313, 21ur-13445, B0478.24, adah-1, nep-16,
21ur-12404, F45E4.17, Y42H9B.7, acdh-13, mesp-1, hsp-12.3, trcs-1, T13F2.6, gkow-1, C02F4.11, mir-8208, ZK822.10, dnj-26, rbd-1, T23F6.3, srf-3, Y67H2A.2, Y67H2A.10, 21ur-3500, Y67A10A.13, 21ur-1697, 21ur-2227, 21ur-13410, 21ur-9200, hrpu-1,
Y41E3.459, Y41E3.460, 21ur-15534, Y40H7A.15, 21ur-3201, Y73F8A.1159, 21ur-6163, 21ur-4779, 21ur-8949, 21ur-8216, 21ur-6308, 21ur-2845, Y105C5B.1418, Y65A5A.t1, Y65A5A.25, 21ur-4551, 21ur-5880, 21ur-10418, 21ur-4740, 21ur-2544, 21ur-1997, 21ur-9759, 21ur-9303, Y116A8C.29, ife-3,
arid-1, phf-10, nhr-132, F31F4.1, F41H8.2, Y50D4C.6, anr-58, cnc-1, Y40B10A.9, kel-8, sid-1, C04F5.9, CD4.11, Y38A10A.7, acs-1, F46E10.14, F09G2.8, srx-11, C16D9.t4, C16D9.13, Y54B9A.1, aagr-3, drap-1, rmh-2, suds-3,
F25D1.10, F25D1.11, pak-2, D2023.13, C52E4.13, mir-87, F10C2.11, scc-3, abcf-1, nasp-2, cyb-3, F49A5.10, efl-1, srbc-61, F16H6.3, Y17D7B.10, mrps-35, sws-1, F21D9.1, Y43F8C.9, W04E12.9, Y60A3A.25, ZC15.4, K02E2.13, K02E2.7,
fce-2, F48F5.8, mir-2221, C05E11.3, C24H10.4, H28G03.9, C25A11.9, F18G5.1, sek-6, pgp-6, zipt-7.2, H13N06.9, H13N06.10, lin-15B, F41G4.7, C53C11.4
